GPD1 (Homo sapiens): relations recorded in MSigDB transcription factor motif sets

GPD1 has its expression controlled by CBFA2T2; CBFA2T3; CEBPD; ETS2; ETV4; HNF4A; MAFG; MYC; MYCN; MYOD1; NF1; NFE2L1; NR3C1; PPARA; REPIN1; RUNX1; RUNX2; SP1; TAL1; TCF12; TCF3; TCF4; TFCP2; ZEB1.